# DTP (HMDB01532)

Organism: Homo sapiens
Source: Enrichr library HMDB Metabolites
Set type: enzymes and proteins linked to a metabolite
Resource: http://www.hmdb.ca/downloads

Genes (32):
PKLR POLD1 MYBBP1A PKM POLK NME7 POLE UCKL1 NME2 UCK1 NME6 POLH NME4 POLL HK3 POLA1 POLB UCK2 POLM POLG APAF1 POLE4 POLD3 POLE2 GCK
TENT4A POLI POLE3 REV3L HK2 NME1 POLQ
